Organism: Homo sapiens
Source: Enrichr library Rummagene transcription factors
Set type: gene sets mined from supplementary tables of open-access papers
Resource: https://rummagene.com/

Genes (46):
- ADM (adrenomedullin)
- ALDH3A1 (aldehyde dehydrogenase 3 family member A1)
- ATP8B2 (ATPase phospholipid transporting 8B2)
- BHLHE40 (basic helix-loop-helix family member e40)
- CBS (cystathionine beta-synthase)
- CBX4 (chromobox 4)
- CCDC190 (coiled-coil domain containing 190)
- CCN2 (cellular communication network factor 2)
- CCNL1 (cyclin L1)
- CITED4 (Cbp/p300 interacting transactivator with ED-rich tail 4)
- CLN3 (CLN3 lysosomal/endosomal transmembrane protein, battenin)
- CSRNP1 (cysteine and serine rich nuclear protein 1)
- CYP1B1 (cytochrome P450 family 1 subfamily B member 1)
- CYP26A1 (cytochrome P450 family 26 subfamily A member 1)
- DLK2 (delta like non-canonical Notch ligand 2)
- DUSP4 (dual specificity phosphatase 4)
- DUSP5 (dual specificity phosphatase 5)
- EDN2 (endothelin 2)
- ERRFI1 (ERBB receptor feedback inhibitor 1)
- F3 (coagulation factor III, tissue factor)
- GADD45A (growth arrest and DNA damage inducible alpha)
- GAL (galanin and GMAP prepropeptide)
- GALNT12 (polypeptide N-acetylgalactosaminyltransferase 12)
- GNAS (GNAS complex locus)
- HRAS (HRas proto-oncogene, GTPase)
- IER2 (immediate early response 2)
- IKZF3 (IKAROS family zinc finger 3)
- JUN (Jun proto-oncogene, AP-1 transcription factor subunit)
- JUNB (JunB proto-oncogene, AP-1 transcription factor subunit)
- JUND (JunD proto-oncogene, AP-1 transcription factor subunit)
- MAFF (MAF bZIP transcription factor F)
- MTX1 (metaxin 1)
- ODC1 (ornithine decarboxylase 1)
- OTX2 (orthodenticle homeobox 2)
- PGPEP1 (pyroglutamyl-peptidase I)
- PRKAB1 (protein kinase AMP-activated non-catalytic subunit beta 1)
- SIK1 (salt inducible kinase 1)
- SLC20A1 (solute carrier family 20 member 1)
- SLC4A4 (solute carrier family 4 member 4)
- SLC5A3 (solute carrier family 5 member 3)
- SMIM8 (small integral membrane protein 8)
- TLCD2 (TLC domain containing 2)
- TLNRD1 (talin rod domain containing 1)
- TRA2B (transformer 2 beta homolog)
- TUFT1 (tuftelin 1)
- ZC3HAV1L (ZC3HAV1 like)

Set: PMC5799303-41598 2018 19627 MOESM3 ESM.xlsx-S12 THP1 AT pFDR 0 3-Unnamed 1 GLI2
Study: PMC5799303
